# maintenance of protein localization at cell tip

Organism: Homo sapiens
Source: Gene Ontology annotations
Aspect: biological process
Evidence codes: IEA electronic annotation; ISS sequence or structural similarity

Any process in which localization of a protein is maintained at the cell tip.

Genes annotated directly (1):
- PKP2 (plakophilin 2): involved in, ISS; IEA

Identifier: GO:0099017
Synonyms: maintenance of protein location at cell tip
Parent terms: is a maintenance of protein location in cell
